microRNA set: NFAT protein binding (GO:0051525)
Species: Homo sapiens
Database: miEAA, GO Annotations indirect mature

microRNAs (298):
hsa-miR-6867-3p, hsa-miR-31-5p, hsa-miR-3185, hsa-miR-1234-3p, hsa-miR-186-3p, hsa-miR-6090, hsa-miR-6133, hsa-miR-6760-5p, hsa-miR-4434, hsa-miR-519d-3p, hsa-miR-154-5p, hsa-miR-149-3p, hsa-miR-4685-3p, hsa-miR-4529-3p, hsa-miR-155-5p, hsa-miR-4284, hsa-miR-3137, hsa-miR-942-3p, hsa-miR-2054, hsa-miR-544b, hsa-miR-4287, hsa-miR-4531, hsa-miR-125a-3p, hsa-miR-141-3p, hsa-miR-34b-3p,
hsa-miR-124-3p, hsa-miR-6731-5p, hsa-miR-424-5p, hsa-miR-943, hsa-miR-181c-5p, hsa-miR-6870-5p, hsa-miR-4423-5p, hsa-miR-527, hsa-miR-944, hsa-miR-4796-3p, hsa-miR-526b-3p, hsa-miR-6749-3p, hsa-let-7b-5p, hsa-miR-6784-3p, hsa-miR-383-5p, hsa-miR-203a-3p, hsa-miR-1250-3p, hsa-miR-765, hsa-miR-6862-3p, hsa-miR-199a-3p, hsa-miR-548ax, hsa-miR-668-3p, hsa-miR-1825, hsa-miR-302a-3p, hsa-miR-548g-5p,
hsa-miR-4720-3p, hsa-miR-367-5p, hsa-miR-6512-3p, hsa-miR-4739, hsa-miR-1267, hsa-miR-3164, hsa-miR-6511b-3p, hsa-miR-4699-5p, hsa-miR-6831-3p, hsa-miR-331-5p, hsa-miR-302c-3p, hsa-miR-4774-3p, hsa-miR-519a-3p, hsa-miR-1307-3p, hsa-miR-1183, hsa-miR-4279, hsa-miR-4294, hsa-miR-4698, hsa-miR-548f-5p, hsa-miR-140-5p, hsa-miR-590-3p, hsa-miR-6892-3p, hsa-miR-9-5p, hsa-miR-4784, hsa-miR-6794-5p,
hsa-miR-20b-5p, hsa-miR-302e, hsa-miR-6778-3p, hsa-miR-548ah-5p, hsa-miR-125b-5p, hsa-miR-6076, hsa-miR-4728-5p, hsa-miR-302d-3p, hsa-miR-181b-5p, hsa-miR-664a-5p, hsa-miR-375-3p, hsa-miR-6829-3p, hsa-miR-764, hsa-miR-6760-3p, hsa-miR-25-3p, hsa-miR-6873-5p, hsa-miR-603, hsa-miR-4680-5p, hsa-miR-6130, hsa-miR-7107-5p, hsa-miR-196b-5p, hsa-miR-1249-5p, hsa-miR-1-3p, hsa-miR-5693, hsa-miR-4530,
hsa-miR-4802-3p, hsa-miR-32-5p, hsa-miR-642a-5p, hsa-miR-548e-5p, hsa-miR-8063, hsa-miR-4762-5p, hsa-miR-579-3p, hsa-miR-4520-2-3p, hsa-miR-1208, hsa-miR-429, hsa-miR-339-5p, hsa-miR-19b-3p, hsa-miR-891b, hsa-miR-4325, hsa-miR-2115-3p, hsa-miR-302b-3p, hsa-miR-4469, hsa-miR-4715-3p, hsa-miR-6771-5p, hsa-miR-200a-3p, hsa-miR-3620-3p, hsa-miR-520d-3p, hsa-miR-6891-5p, hsa-miR-3657, hsa-miR-135b-5p,
hsa-miR-3173-3p, hsa-miR-7111-5p, hsa-miR-335-3p, hsa-miR-4684-3p, hsa-miR-19a-3p, hsa-miR-1295b-5p, hsa-miR-4794, hsa-miR-891a-5p, hsa-miR-4482-3p, hsa-miR-200c-3p, hsa-miR-1915-3p, hsa-miR-7977, hsa-miR-3064-3p, hsa-miR-548aj-5p, hsa-miR-4644, hsa-miR-181a-2-3p, hsa-miR-3152-5p, hsa-miR-520c-3p, hsa-miR-1253, hsa-miR-4772-3p, hsa-miR-93-5p, hsa-miR-629-3p, hsa-miR-4723-5p, hsa-miR-4454, hsa-miR-568,
hsa-miR-6129, hsa-miR-3927-3p, hsa-miR-6501-5p, hsa-miR-372-3p, hsa-miR-106a-5p, hsa-miR-4712-3p, hsa-miR-519c-3p, hsa-miR-5001-3p, hsa-miR-24-3p, hsa-miR-4800-3p, hsa-miR-6883-5p, hsa-miR-199b-5p, hsa-miR-4524a-3p, hsa-miR-6781-3p, hsa-miR-302b-5p, hsa-miR-4726-3p, hsa-miR-6864-3p, hsa-miR-1304-3p, hsa-miR-1229-3p, hsa-miR-4775, hsa-miR-6511a-3p, hsa-miR-363-3p, hsa-miR-8055, hsa-miR-6845-3p, hsa-miR-520b-3p,
hsa-miR-6836-3p, hsa-miR-744-3p, hsa-miR-7850-5p, hsa-miR-892b, hsa-miR-215-3p, hsa-miR-205-5p, hsa-miR-27a-3p, hsa-miR-338-3p, hsa-miR-6758-5p, hsa-miR-4520-3p, hsa-miR-6509-5p, hsa-miR-4323, hsa-miR-378a-5p, hsa-miR-7-5p, hsa-miR-4324, hsa-miR-4772-5p, hsa-miR-6773-3p, hsa-miR-520e-3p, hsa-miR-520a-3p, hsa-miR-6757-3p, hsa-miR-4306, hsa-miR-34a-5p, hsa-miR-425-3p, hsa-miR-153-5p, hsa-miR-21-5p,
hsa-miR-548aw, hsa-miR-302d-5p, hsa-miR-128-3p, hsa-miR-185-5p, hsa-miR-1468-3p, hsa-miR-548x-5p, hsa-miR-1200, hsa-miR-5698, hsa-miR-519b-3p, hsa-miR-20a-5p, hsa-miR-6797-5p, hsa-miR-296-3p, hsa-miR-5703, hsa-miR-3074-5p, hsa-miR-4516, hsa-miR-92a-3p, hsa-miR-6720-5p, hsa-miR-7152-5p, hsa-miR-1247-3p, hsa-miR-4669, hsa-miR-214-3p, hsa-miR-889-5p, hsa-miR-6127, hsa-miR-3175, hsa-miR-6741-3p,
hsa-miR-1912-3p, hsa-miR-6785-5p, hsa-miR-526b-5p, hsa-miR-4716-3p, hsa-miR-183-5p, hsa-miR-196a-5p, hsa-miR-7156-5p, hsa-miR-3189-5p, hsa-miR-6849-3p, hsa-miR-6770-5p, hsa-miR-373-3p, hsa-miR-6831-5p, hsa-miR-3672, hsa-miR-5701, hsa-miR-125a-5p, hsa-miR-518a-5p, hsa-miR-6759-3p, hsa-miR-4756-5p, hsa-miR-585-5p, hsa-miR-4638-5p, hsa-miR-367-3p, hsa-miR-6761-5p, hsa-miR-3180-5p, hsa-miR-6077, hsa-miR-4524b-3p,
hsa-miR-6856-5p, hsa-miR-135a-5p, hsa-miR-7159-3p, hsa-miR-6820-3p, hsa-miR-4719, hsa-miR-4735-5p, hsa-miR-6865-3p, hsa-miR-92b-3p, hsa-miR-200b-3p, hsa-miR-8485, hsa-miR-6746-5p, hsa-miR-548ao-5p, hsa-miR-106a-3p, hsa-miR-7703, hsa-miR-4252, hsa-miR-129-5p, hsa-miR-8085, hsa-miR-6739-3p, hsa-miR-569, hsa-miR-513b-5p, hsa-miR-181a-5p, hsa-miR-98-5p, hsa-miR-5587-3p, hsa-miR-664b-3p, hsa-miR-3609,
hsa-miR-6764-5p, hsa-miR-6840-3p, hsa-miR-199a-5p, hsa-miR-210-3p, hsa-miR-6791-3p, hsa-miR-4273, hsa-miR-5589-3p, hsa-miR-2276-5p, hsa-miR-4293, hsa-miR-2682-3p, hsa-miR-383-3p, hsa-miR-891a-3p, hsa-miR-5696, hsa-miR-564, hsa-miR-6797-3p, hsa-miR-7113-3p, hsa-miR-17-5p, hsa-miR-106b-5p, hsa-miR-643, hsa-miR-1321, hsa-miR-3150b-3p, hsa-miR-6890-3p, hsa-miR-4510
